regulation of T cell chemotaxis
Homo sapiens, Harmonizome dataset GO Biological Process Annotations 2025

Any process that modulates the rate, frequency or extent of T cell chemotaxis. T cell chemotaxis is the directed movement of a T cell in response to an external stimulus. (Gene Ontology, GO_0010819)

Link: http://amigo.geneontology.org/amigo/term/GO:0010819
Set type: biological process
Association: gene-biological process associations from curated gene annotations
Measurement: association by literature curation

Genes (13):
- CXCL13 (C-X-C motif chemokine ligand 13)
- CCL21 (C-C motif chemokine ligand 21)
- WNT5A (Wnt family member 5A)
- STK39 (serine/threonine kinase 39)
- S100A7 (S100 calcium binding protein A7)
- ADAM17 (ADAM metallopeptidase domain 17)
- OXSR1 (oxidative stress responsive kinase 1)
- CCL5 (C-C motif chemokine ligand 5)
- XCL1 (X-C motif chemokine ligand 1)
- CCR2 (C-C motif chemokine receptor 2)
- WNK1 (WNK lysine deficient protein kinase 1)
- CXCL10 (C-X-C motif chemokine ligand 10)
- ADAM10 (ADAM metallopeptidase domain 10)
